GO term: intermembrane lipid transporter complex
Species: Bos taurus
Database: Gene Ontology annotations
Description: A protein complex that mediates the transport of lipids between membranes, in which a lipid molecule or molecules is transferred through an aqueous phase from the outer leaflet of a donor membrane to the outer leaflet of an acceptor membrane.
Identifier: GO:7770015
Parent terms: is a transporter complex
Aspect: cellular component
Evidence codes: IEA electronic annotation

Genes annotated directly (3):
- OSBPL10 (oxysterol binding protein like 10): part of, IEA
- OSBPL5 (oxysterol binding protein like 5): part of, IEA
- OSBPL9 (oxysterol binding protein like 9): part of, IEA
